myoblast
Danio rerio, Alliance of Genome Resources curated wild-type expression

An embryonic (precursor) cell of the myogenic lineage that develops from the mesoderm. They undergo proliferation, migrate to their various sites, and then differentiate into the appropriate form of myocytes.

Identifier: ZFA:0009025
Synonyms: myoblasts
Parent terms: is a anatomical entity; is a cell
Child terms with annotated genes: cardiac muscle myoblast (8); skeletal muscle myoblast (19)
Aspect: zebrafish anatomy

Genes expressed here (18):
- hibadha (3-hydroxyisobutyrate dehydrogenase a): (Hatching:Long-pec, RNA in situ) PMID:18638469
- hibadhb (3-hydroxyisobutyrate dehydrogenase b): (Hatching:Long-pec, RNA in situ) PMID:18638469
- hoxa10b (homeobox A10b): (Pharyngula:Prim-5, RNA in situ) PMID:18638469; (Hatching:Pec-fin, RNA in situ) PMID:18638469; 4 more
- hoxa11a (homeobox A11a): (Pharyngula:Prim-15, RNA in situ) PMID:18638469; (Pharyngula:Prim-5, RNA in situ) PMID:18638469
- hoxa11b (homeobox A11b): (Pharyngula:Prim-15, RNA in situ) PMID:18638469; (Pharyngula:Prim-25, RNA in situ) PMID:18638469; 4 more
- hoxa13b (homeobox A13b): (Pharyngula:High-pec, RNA in situ) PMID:18638469; (Hatching:Pec-fin, RNA in situ) PMID:18638469; 2 more
- hoxa9a (homeobox A9a): (Pharyngula:Prim-5, RNA in situ) PMID:18638469; (Pharyngula:Prim-15, RNA in situ) PMID:18638469
- hoxa9b (homeobox A9b): (Pharyngula:High-pec, RNA in situ) PMID:18638469; (Pharyngula:Prim-25, RNA in situ) PMID:18638469; 2 more
- ilk (integrin linked kinase): (Segmentation:1-4 somites, immunohistochemistry) PMID:24613615; (Segmentation:5-9 somites, immunohistochemistry) PMID:24613615; 1 more
- jam2a (junctional adhesion molecule 2a): (Segmentation:20-25 somites, RNA in situ) PMID:22180726; (Segmentation:14-19 somites, RNA in situ) PMID:22180726
- jam3b (junctional adhesion molecule 3b): (Segmentation:20-25 somites, RNA in situ) PMID:22180726; (Segmentation:14-19 somites, RNA in situ) PMID:22180726
- lbx1a (ladybird homeobox 1a): (Pharyngula:Prim-5, RNA in situ) PMID:22077099
- lbx2 (ladybird homeobox 2): (Segmentation:20-25 somites, RNA in situ) PMID:18284698; (Pharyngula:Prim-15, RNA in situ) PMID:25119043
- msgn1 (mesogenin 1): (Pharyngula:Prim-15, RNA in situ) PMID:25119043
- myf5 (myogenic factor 5): (Segmentation:5-9 somites, RNA in situ) PMID:27377701
- myod1 (myogenic differentiation 1): (Segmentation:5-9 somites, RNA in situ) PMID:27377701
- myog (myogenin): (Segmentation:5-9 somites, RNA in situ) PMID:27377701
- unc45b (unc-45 myosin chaperone B): (Segmentation:5-9 somites, immunohistochemistry) PMID:24613615; (Gastrula:Bud, immunohistochemistry) PMID:24613615; 3 more

Further genes annotated to more specific terms (22):
acta1b, asb11, cdkn1ca, cmlc1, ctnnb1, fxr1, gata4, gata6, hand2, hsp90aa1.1, kirrel2, ltbp3, mef2d, meox1, myh7, myhz1.1, myl7, nkx2-5, plekho1b, pou3f3a, rbfox1l, rbfox2
